# 1-Phosphatidyl-D-myo-inositol

Organism: Homo sapiens
Source: Harmonizome dataset HMDB Metabolites of Enzymes
Set type: metabolite
Association: protein-metabolite associations by manual literature curation
Measurement: association by literature curation

Genes (25):
- INPP5B (inositol polyphosphate-5-phosphatase B)
- INPP5E (inositol polyphosphate-5-phosphatase E)
- OCRL (OCRL inositol polyphosphate-5-phosphatase)
- PI4KA (phosphatidylinositol 4-kinase alpha)
- PIK3C3 (phosphatidylinositol 3-kinase catalytic subunit type 3)
- PIK3CA (phosphatidylinositol-4,5-bisphosphate 3-kinase catalytic subunit alpha)
- PIK3CB (phosphatidylinositol-4,5-bisphosphate 3-kinase catalytic subunit beta)
- PIK3CD (phosphatidylinositol-4,5-bisphosphate 3-kinase catalytic subunit delta)
- PIK3CG (phosphatidylinositol-4,5-bisphosphate 3-kinase catalytic subunit gamma)
- PIKFYVE (phosphoinositide kinase, FYVE-type zinc finger containing)
- PIP4K2A (phosphatidylinositol-5-phosphate 4-kinase type 2 alpha)
- PIP4K2B (phosphatidylinositol-5-phosphate 4-kinase type 2 beta)
- PIP4K2C (phosphatidylinositol-5-phosphate 4-kinase type 2 gamma)
- PIP5K1C (phosphatidylinositol-4-phosphate 5-kinase type 1 gamma)
- PLCB1 (phospholipase C beta 1)
- PLCB2 (phospholipase C beta 2)
- PLCB3 (phospholipase C beta 3)
- PLCB4 (phospholipase C beta 4)
- PLCD3 (phospholipase C delta 3)
- PLCD4 (phospholipase C delta 4)
- PLCG2 (phospholipase C gamma 2)
- PTEN (phosphatase and tensin homolog)
- PTPMT1 (protein tyrosine phosphatase mitochondrial 1)
- SYNJ1 (synaptojanin 1)
- SYNJ2 (synaptojanin 2)

Link: http://www.hmdb.ca/metabolites/HMDB06953
